Organism: Homo sapiens
Source: Enrichr library Jensen TISSUES
Set type: genes or proteins expressed in a tissue or cell type
Resource: http://tissues.jensenlab.org/

Genes (11):
XPNPEP2, TUBD1, PPP1R10, ERBB2, ARF6, SH3BP2, GIT2, RSPH6A, GIT1, POM121, ATM

Gene set: p95
